classical Lewy body (GO:0097414)
Homo sapiens, miEAA, GO Annotations indirect mature

microRNAs (3):
- hsa-miR-127-5p
- hsa-miR-877-5p
- hsa-miR-122-5p
